VEGFA (Homo sapiens): relations recorded in curated interaction databases

VEGFA interacts with ABCA7 (HPRD) [PMID 16198352]; ACTBL2 (IntAct/BioGRID) [PMID 28514442]; ADAMTS1 (BIND/BioGRID/HPRD) [PMID 12716911]; AKT1 (HPRD) [PMID 17318185]; ANGPT2 (IntAct) [PMID 20708158]; APEX1 (BioGRID) [PMID 28986522]; ARNT (BioGRID) [PMID 17413038, 25879517]; CCN2 (BioGRID/HPRD) [PMID 11744618]; CFTR (IntAct) [PMID 35156780]; CLU (BioGRID) [PMID 26716898]; CRYAB (BioGRID) [PMID 17487982, 21984182]; ELAVL1 (BioGRID) [PMID 16170373, 22086907]; EPHB2 (HPRD) [PMID 17318185]; FLT1 (BIND/IntAct/DIP/BioGRID/HPRD) [PMID 1312256, 8621427, 8631822, 9393862, 10543948, 12810700 and 8 more]; FN1 (BioGRID) [PMID 12114318]; FOS (BioGRID) [PMID 23549086]; GJB1 (IntAct/BioGRID) [PMID 32296183]; GPC1 (BioGRID/HPRD) [PMID 10196157]; HGS (BioGRID) [PMID 17445799]; HIF1A (BIND/BioGRID) [PMID 11901189, 15674338, 17413038, 22952674, 23549086, 23928995 and 1 more]; HNRNPD (BioGRID) [PMID 22086907, 23109422]; HNRNPH1 (BioGRID) [PMID 26760575]; HNRNPL (BioGRID) [PMID 23976881]; HSP90AA1 (BioGRID) [PMID 18211808]; HSPA4 (BioGRID) [PMID 18211808, 23109422].
VEGFA interacts with IGFBP7 (BioGRID/HPRD) [PMID 12407018]; ILF3 (BioGRID) [PMID 23976881]; KDR (BIND/IntAct/DIP/BioGRID/HPRD) [PMID 1417831, 8621427, 8631822, 9556609, 11333271, 12716911 and 18 more]; LCN2 (IntAct) [PMID 32296183]; LYVE1 (BioGRID) [PMID 7829517]; MDM2 (BioGRID) [PMID 28274247]; MED7 (BIND) [PMID 9377574]; NCBP3 (IntAct) [PMID 26382858]; NRP1 (BIND/IntAct/DIP/BioGRID/HPRD) [PMID 9529250, 9712843, 10498602, 11333271, 11886873, 11986311 and 11 more]; NRP2 (BIND/DIP/BioGRID/HPRD) [PMID 10748121, 17595163]; PDGFB (IntAct) [PMID 17470632]; PDGFRA (IntAct) [PMID 17470632]; PDGFRB (IntAct) [PMID 17470632]; PGF (IntAct/DIP/BioGRID/HPRD) [PMID 8621715, 12086892, 12796773, 25241761]; PRRG4 (IntAct/BioGRID) [PMID 21988832]; PTPRB (BioGRID) [PMID 25644401]; PTPRZ1 (BioGRID) [PMID 25644401]; RB1 (BIND) [PMID 15674338]; RIGI (BioGRID) [PMID 32513696]; SEMA3F (HPRD) [PMID 12845630]; SLC16A2 (BioGRID) [PMID 32296183]; SLC35C2 (IntAct/BioGRID) [PMID 32296183]; SP1 (BioGRID) [PMID 15342781]; SP3 (BioGRID) [PMID 15342781]; SPARC (BioGRID/HPRD) [PMID 9792673, 25921830].
VEGFA interacts with STAT3 (BioGRID) [PMID 23991099]; TFAP2A (BioGRID) [PMID 15342781]; THBS1 (IntAct/DIP) [PMID 19805200]; TMEM237 (IntAct/BioGRID) [PMID 32296183]; TNXB (HPRD) [PMID 11122379]; U2AF1 (IntAct/BioGRID) [PMID 21988832]; UBIAD1 (IntAct/BioGRID) [PMID 23169578]; USF2 (BioGRID) [PMID 23991099]; USP48 (BioGRID) [PMID 36607699]; VEGFB (IntAct/BioGRID/HPRD) [PMID 8702615, 25241761, 26186194, 28514442, 33961781]; VPS35 (IntAct/BioGRID) [PMID 21988832]; VTN (BioGRID/HPRD) [PMID 11796824]; YBX1 (HPRD) [PMID 16198352].
VEGFA is in a complex with ITGA9 (CORUM) [PMID 15590642]; ITGB1 (CORUM) [PMID 15590642].